Transcription factor: Myod1 (myogenic differentiation 1) (part 4 of 7)
Species: Mus musculus
Database: UniBind robust binding sites
Method: ChIP-seq peaks with a well-placed motif match, within 1000 bases of a transcription start site; from most of the collection's experiments

Genes with a site, most supported first, continued:
ENSMUSG00000107216, Lat2, Wbscr25, Muc3a, Pop7, 9130604C24Rik, Gnb2, ENSMUSG00000090873, Mospd3, ENSMUSG00000105408, Ppp1r35, Micall2, Eif3b, Gna12, Slc29a4, Actb, Rnf216, Zfp316, BC030343, Cyth3, Gm15708, Gm43460, Gm15721, Ubl3, ENSMUSG00000084513,
Katnal1, Gm15997, B3glct, ENSMUSG00000097321, Gm44432, Met, Tmem229a, Strip2, Klhdc10, Cpa5, Cpa1, Akr1b7, ENSMUSG00000060411, Mtpn, Luc7l2, Clcn1, Tcaf3, Zfp786, Tmem176a, Tmem176b, Pals2, 9130019P16Rik, Wipf3, Fkbp14, Snca,
Ccser1, ENSMUSG00000097924, Atoh1, Gng12, ENSMUSG00000053442, Suclg1, Pcgf1, Gm7542, ENSMUSG00000101655, Gm44152, D6Ertd527e, Arhgap25, Fbln2, Wnt7a, ENSMUSG00000108804, Gm45218, Gm44711, Frmd4b, Gm20696, Eif4e3, ENSMUSG00000097834, Tada3, Arpc4, Gm44199, Tatdn2,
H1f8, Gm18485, Cacna2d4, Wnt5b, Erc1, Mical3, Usp18, Necap1, Ccnd2, Gm42738, Gm44000, Gabarapl1, ENSMUSG00000097675, 5330439B14Rik, Gm44086, Tm7sf3, Klhl42, Gm15763, Tmtc1, Resf1, Bicd1, Ppp1r12c, Tmem238, Bicra, Ccdc9,
Tmem160, Hif3a, Gipr, Ppm1n, Apoc1, ENSMUSG00000108360, Rabac1, Lipe, Axl, Dll3, Gm44702, Ryr1, Zfp74, ENSMUSG00000063623, Zfp382, ENSMUSG00000109467, Nphs1, Kirrel2, Gapdhs, ENSMUSG00000087914, Zfp175, Klk1b11, Gm18256, Rpl14-ps1, Gys1,
Cyth2, Gm45444, Odad1, Sergef, Gtf2h1, Hps5, Misfa, E2f8, Ano5, Otud7a, 4930554H23Rik, ENSMUSG00000086628, Gm44737, Klhl25, Det1, ENSMUSG00000108791, ENSMUSG00000108616, Gm44974, Ramac, ENSMUSG00000108861, Gm44993, Abhd17c, E230029C05Rik, Ankrd42, Gm37008,
Fam181b, Pak1, Tsku, Gdpd5, Pold3, Il18bp, Rhog, Fhip1b, Smpd1, Arfip2, ENSMUSG00000089847, Gm45799, Scube2, Dennd5a, Wee1, Gm45515, ENSMUSG00000101755, Copb1, Calca, Pik3c2a, ENSMUSG00000108461, Xylt1, Gm45153, Gde1, Slc68a2,
Tbc1d10b, Gm39090, Ctf1, Rgs10, Cdcp3, Gm44891, Lrrc27, Fuom, Mtg1, Ifitm1, ENSMUSG00000109592, Gm4553, Cd81, Nap1l4, Gm7461, Gm6410, ENSMUSG00000109432, 9530052E02Rik, ENSMUSG00000109582, Atp11a, Slc9d1, Tdrp, Gm16725, Atp7b, Alg11,
Vps36, Thsd1, Slc20a2, Ap3m2, ENSMUSG00000054822, Fgfr1, Plpp5, Mfhas1, Cfap97, Trappc11, ENSMUSG00000074357, Tenm3, Gm45830, Csgalnact1, Yjefn3, Isyna1, Tmem221, Rab8a, Gm16091, Cherp, Med26, Rasd2, Rbmxl1, Ndufb7, Pkn1,
Misp3, Mir1199, Palm3, Dcaf15, Brme1, Cc2d1a, Zswim4, Cacna1a, Ier2, Nod2, Bbs2, Nup93, Atp6v0d1, ENSMUSG00000104168, Dus2, Slc7a6os, Prmt7, Aars1, Exosc6, Wdr59, Mthfsd, Fbxo31, Banp, Gm27011, Trhr2,
Acsf3, Gm39271, Tarbp1, ENSMUSG00000075864, Maml2, Cep57, Fam76b, Gm47873, Plppr2, Prdm10, 4930517E14Rik, Arhgap32, St3gal4, 4930581F22Rik, Ddx25, Pus3, H2ax, ENSMUSG00000105072, Gm47231, Arhgap20, Rdx, Gm1715, Elmod1, Ptpn9, ENSMUSG00000097604,
Gm17853, ENSMUSG00000093239, Map2k1, ENSMUSG00000095738, Dapk2, Herc1, M5C1000I18Rik, Myo1e, ENSMUSG00000093211, Fbxo9, Cilk1, Mto1, Gm17324, D430036J16Rik, Phip, 4930554C24Rik, Tpbg, ENSMUSG00000056031, Gm5370, Paqr9, ENSMUSG00000065346, Faim, Msl2, Gm37962, Amotl2,
Rab6b, Col6a5, Gm29208, Grm2, Gm23595, Mst1r, Camkv, Gm37974, Rnf123, ENSMUSG00000025646, Mir6236, Myl3, Trim71, Gm31410, Plcd1, Eif1b, D830035M03Rik, Gm47111, Zfp445, Exosc7, Zdhhc3, Lars2, Praf2, Pim2, Rbm3,
Rbm3os, Mid1ip1, Rbm10, Syn1, Gm5124, Stag2, Aff2, Hmgb3, F8a, Irak1, Mir718, Mir5132, Tafazzin, G6pdx, Gm14733, Gm14826, ENSMUSG00000083789, Jpx, ENSMUSG00000099189, Xkrx, Tmem35a, Gm8644, Sh3kbp1, Rbbp7, Tmsb4x,
Frmpd4, Mrpl15, ENSMUSG00000104352, Gm37791, Sntg1, Arfgef1, Prex2, Terf1, Tram2, Gm28287, Tmem14a, Gsta3, Mir30a, Ptpn18, Actr1b, Tmem131, Unc50, Coa5, Rnf149, Il1r1, Slc9a2, ENSMUSG00000103106, Nck2, Nabp1, Kctd18,
Gm29640, Nrp2, Myl1, Lancl1, Cnot9, Usp37, Wnt10a, Gm50472, Ccdc195, Sag, Dgkd, Gm29538, ENSMUSG00000088371, ENSMUSG00000103292, Espnl, Or9s14, Gpr35, Gin1, Gm28404, Bcl2, Sctr, ENSMUSG00000101791, Ddx18, Tmem163, Gm38026,
Il10, Gm29103, Gm15851, Kdm5b, Zfp281, Platr23, Nr5a2, Gm37293, Nek7, Crb1, Cfhr3, Rgl1, Arpc5, Smg7, Dhx9, Gm9530, ENSMUSG00000102837, Tdrd5, ENSMUSG00000103705, Gm28694, ENSMUSG00000049881, Rasal2, Brinp2, Gas5, Gm26224,
2810442N19Rik, Gm37644, Tiprl, Cfap126, Tomm40l, Pex19, Exo1, Sdccag8, Gm37706, Akt3, Gm16564, Sccpdh, Gm38169, Trp53bp2, ENSMUSG00000073482, Hlx, Gm9722, Ints7, Dtl, Slc30a1, ENSMUSG00000097416, Irf6, Gm25369, Vip, Gm48749,
Gm48748, Gm48563, ENSMUSG00000111227, Myb, Taar9, Gm40614, Gm47930, Zup1, Rwdd1, Gm48045, Gm25613, Cdk19, Gpr6, Gm18986, Mical1, 5730435O14Rik, Gm48671, Cd24a, Gm48065, Gm47023, Gm40646, Slc35f1, Fam184a, Man1a, Pkib,
Micu1, ENSMUSG00000091184, Cdh23, Ppa1, Col13a1, Hk1, Hk1os, Gm47078, Slc16a9, Cisd1, Pcdh15, Specc1l, Snrpd3, Gucd1, Gstt2, ENSMUSG00000112662, Cstb, 2610008E11Rik, Mier2, Fgf22, Polr2e, Adamtsl5, Rexo1, Timm13, Sgta,
Snord37, Ncln, Gm38560, ENSMUSG00000090200, Washc4, Polr3b, ENSMUSG00000097309, Gm31592, Gm4800, Tmcc3os, Cep83, Cep83os, Gm48874, Gm34574, Mgat4c, Myf5, Csrp2, Gm5781, ENSMUSG00000112458, Saxo6, Hmga2, Tbk1, ENSMUSG00000112417, Mirlet7i, ENSMUSG00000112237,
Slc16a7, Gm47862, B4galnt1, Pip4k2c, Dctn2, Mbd6, ENSMUSG00000092593, Ddit3, ENSMUSG00000092384, LOC139637967, ENSMUSG00000086499, Myo1a, Rdh19, Rbms2, Gls2, Cs, Nabp2, Pym1, Or10p22, Or10p21, Or9r3, Neurod4, Sec14l2, Sf3a1, Ccdc157,
ENSMUSG00000065627, ENSMUSG00000086839, Purb, Adcy1, Igfbp3, Gm11990, Hus1, ENSMUSG00000086584, ENSMUSG00000085035, Slc1a4, Otx1, Xpo1, Ppp4r3b, Ccdc88a, Gpr75, Mat2b, Ccng1, Clint1, Mir8100, Nipal4, Adamts2, ENSMUSG00000085564, Hnrnpab, Ppp2ca, ENSMUSG00000093006,
Hspa4, Trim11, 2310058D17Rik, Arf1, Alkbh5, Kcnj12, Slc5a10, Lrrc75a, Mmgt2, Gm12293, Dnah9, Gm12296, Shisa6, ENSMUSG00000085348, Ndel1, Gm12306, ENSMUSG00000088787, Per1, Kcnab3, Kdm6bos, Eif5a, Mink1, Dhx33, Med31, 4930563E22Rik,
Mir6338, Camkk1, 4732414G09Rik, Rap1gap2, Wdr81, Crk, Vps53, Flot2, Fam222b, ENSMUSG00000084969, Utp6, 5730455P16Rik, Cdk5r1, Pex12, Rasl10b, Dusp14, Ppm1d, Brip1, Brip1os, ENSMUSG00000088091, Dhx40, Rad51c, Tex14, ENSMUSG00000098925, ENSMUSG00000105115,
Nme2, Spag9, Ankrd40, Xylt2, ENSMUSG00000089404, ENSMUSG00000085578, 4833417C18Rik, Ttll6, Hoxb3, Snx11, Prr15l, Srcin1, Plxdc1, Fbxl20, Cdk12, Gsdma, Gm12359, Rapgefl1, Top2a, Krt24, Krtap4-24, Gm14182, Krt31, Ghdc, Mir6928,
Sost, Hdac5, Mir8101, Itgb3, Map3k3, Tex2, Kpna2, Sdk2, Caskin2, Myo15b, Rnf157, ENSMUSG00000098792, Gm11729, Rbfox3, Cbx2, ENSMUSG00000086306, Mir1932, Cep131, Mrpl12, Ppp1r27, P4hb, Notum, Ccdc57, Gm29513, Rab10os,
Ubxn2a, Laptm4a, Smc6, Gen1, Gm34637, ENSMUSG00000113283, Gm4804, Nol10, ENSMUSG00000114024, Asap2, ENSMUSG00000118655, Cpsf3, ENSMUSG00000062352, Adam17, Gm49586, Gm26211, Gm48897, ENSMUSG00000113745, Rnaseh1, ENSMUSG00000089583, Alkal2, Dld, Cbll1, 4933406C10Rik, F730043M19Rik,
Snx13, Gm34809, Gm46328, Psma6, Ralgapa1, ENSMUSG00000046747, ENSMUSG00000092949, Gm15571, Dnaaf2, 1700083H02Rik, Lrrc9, Six1, Trmt5, D830013O20Rik, Prkch, Gm39473, Akap5, ENSMUSG00000088356, Gm47767, Srsf5, ENSMUSG00000112880, S2bpcox16, Synj2bp, Gm17191, ENSMUSG00000091947,
Rgs6, Rbm25, Riox1, Gm26571, Heatr4, Gm47943, Fcf1, Arel1, Prox2, Dlst, ENSMUSG00000113940, Ngb, Pomt2, Vipas39, Dio2, Gm26512, Spata7, Gm47139, 1700064M15Rik, Tdp1, Gm10433, ENSMUSG00000113817, Cpsf2, Ndufb1, Rin3,
Mir1936, Unc79, Bcl11b, Degs2, Yy1, Gm34220, Wars1, Wdr25, Gm27528, B830012L14Rik, Gm19605, Gm266, Akt1, Esyt2, Gm18955, D230030E09Rik, ENSMUSG00000114195, ENSMUSG00000113241, Edaradd, Amph, H2ac15, H2bc15, ENSMUSG00000105580, H2bc6, ENSMUSG00000080741,
H1f4, H2bc4, H2ac6, Hfe, H1f2, H3c3, H2bc3, H2ac5-ps, ENSMUSG00000106595, Slc17a4, ENSMUSG00000105874, Carmil1, ENSMUSG00000085603, Mboat1, Mylk4, D930007J09Rik, Serpinb6b, Gm48763, Gm47754, Gm49350, Eef1e1, Gm47061, Elovl2, Tbc1d7, Wnk2,
Rgs14, Prr7, Ddx46, ENSMUSG00000114229, ENSMUSG00000098328, Kif27, Tut7, ENSMUSG00000114354, Gm47584, Aopep, ENSMUSG00000113257, Mir27b, Mir23b, Zfp429, Irx1, D730050B12Rik, ENSMUSG00000113952, Exoc3, Zfp825, Gm49763, Fam81b, Arrdc3, ENSMUSG00000089827, Gm48568, Gm17750,
Edil3, Lhfpl2, Scamp1, F2rl1, Poc5, Enc1, Btf3, Gm9828, Erbin, Gm38397, Il6st, Gm37907, Fgf10, ENSMUSG00000086709, Pxk, Slc4a7, ENSMUSG00000083606, Gm48781, Saysd1, Vdac2, Comtd1, A430057M04Rik, Gm26660, Gm47920, Ppif,
Anxa11, ENSMUSG00000098609, Il17rd, Stimate, Nt5dc2, Nisch, Tnnc1, Gm28651, Arhgap22, Gm15512, Frmpd2, Anxa8, Sncg, Dydc1, Ero1a, ENSMUSG00000115702, Fbxo34, ENSMUSG00000114985, Arhgef40, Sall2, Prmt5, Psmb11, Bcl2l2, Gm20521, ENSMUSG00000093452,
Zmym5, 2410022M11Rik, Tnfrsf19, ENSMUSG00000102151, Adra1a, Dock5, ENSMUSG00000102999, Polr3d, Mir320, Rcbtb2, Lpar6, Tsc22d1, Gm30246, Gm48954, Kbtbd6, Elf1, Gm49218, Gm49220, Scel, Slain1, ENSMUSG00000093192, ENSMUSG00000090674, Ggact, 4930594M22Rik, Oxct1,
ENSMUSG00000087221, Rpl37, Osmr, Lifr, Ranbp3l, Golph3, 1810049J17Rik, Fbxl7, ENSMUSG00000089072, Kcns2, Osr2, ENSMUSG00000115811, Gm34150, Gm16137, Rrm2b, ENSMUSG00000115249, Gm45924, Rspo2, Dscc1, Zhx1, Gm29394, Gm24041, Gm48947, ENSMUSG00000097493, ENSMUSG00000101167,
Gm49014, ENSMUSG00000093387, ENSMUSG00000096173, Ago2, Adgrb1, ENSMUSG00000093340, Pycr3, Exosc4, Mir6954, Gm49410, Tst, ENSMUSG00000088219, Slc25a17, Xpnpep3, Tcf20, Samm50, Arhgap8, Gm20556, Atxn10, Mir6958, Cntn1, ENSMUSG00000115993, Vdr, H1f7, Mcrs1,
Gm25897, ENSMUSG00000115856, Gm49495, Atf1, Slc11a2, Csrnp2, Nr4a1, Spryd3, Soat2, Slc61a1, Aaas, Gm36246, Tarbp2, Hoxc13, Hoxc4, ENSMUSG00000115819, Glis2, Nudt16l1, Gm16861, Sec14l5, Alg1, Tmem114, Cpped1, ENSMUSG00000109857, Mzt2,
Yars2, Ppm1f, Mapk1, Tango2, Hira, Mrpl40, Dvl3, Clcn2, Thpo, Gm49607, Igf2bp2, Cldn1, Il1rap, Fgf12, Gm536, Zdhhc19, Lrch3, Zfp148, Sema5b, Popdc2, Ccdc191, Qtrt2, Dppa2, Cip2a, Dzip3,
Lnp1, Dcbld2, ENSMUSG00000086827, Gm5221, Nrip1, Cxadr, Gm49727, Donson, Gm10785, Ripply3, Psmg1, Brwd1, ENSMUSG00000117289, Mx1, C2cd2, Scaf8, Gm21926, Gm49221, Zdhhc14, Tmem181a, Airn, Mrgprh, Acat3, Gm49121, Wdr27,
1600012H06Rik, ENSMUSG00000116647, Prdm9, Gm7531, Zfp947, Srrm2, ENSMUSG00000117488, Pdpk1, Ccnf, Jpt2, Prss28, Tpsab1, Jmjd8, Decr2, Pgap6, Gm17382, Ilrun, Zfp523, Fkbp5, Kctd20, ENSMUSG00000117080, Stk38, Trp53cor1, Cdkn1a, Rab44,
Ppil1, Gm50068, Tbc1d22bos, Mir7667, Zfand3, Gm50019, Glo1, Abcg1, Slc37a1, ENSMUSG00000118295, Gm17572, Hsf2bp, Rrp1b, Akap8, Cyp4f17, Marchf2, Daxx, BC051226, AA388235, Col11a2, Neu1, Mdc1, Atat1, Ppp1r10, Mir1894,
Gnl1, Prr3, H2-T24, ENSMUSG00000092317, Ptchd4, Slc35b2, Vegfa, Rsph9, Dnph1, Ppp2r5d, AI661453, Cimip3, Kcnh8, Gm27217, Mllt1, Clpp, Gtf2f1, ENSMUSG00000109739, Dlgap1, Ndc80, Lbh, Rmdn2, Gm33055, Hnrnpll, Gm50087,
Tmem178, C430042M11Rik, Ppm1b, 1110020A21Rik, Mettl4, 2700099C18Rik, Gm50024, Zeb1, ENSMUSG00000103138, Mpp7, Ccny, Gm23350, Abhd3, 4930563E18Rik, Gm25116, Impact, Dsg2, Trappc8, Zfp35, Tpgs2, AW554918, Slc25a46, ENSMUSG00000092124, Gm26533, Lims2,
Srp19, Pkd2l2, Hspa9, Ube2d2a, Hars1, Hars2, BC037039, Arhgap26, Pou4f3, Ppic, Csf1r, Ppargc1b, Csnk1a1, Onecut2, Nars1, Atp8b1, Rax, Impa2, Ptpn2, Dcc, Mex3c, BC031181, Gm50313, Dym, Gm20544,
Slc14a1, Gm47272, ENSMUSG00000117888, Dipk1c, ENSMUSG00000089760, Fbxo15, Neto1, Gm45871, ENSMUSG00000109923, Cpt1a, Mrpl11, Scyl1, ENSMUSG00000094281, Mrpl49, Fau, Mir5046, Gm53015, Stip1, Mir6991, Atl3, Snora57, 1810009A15Rik, Mir5136, Gm49416, ENSMUSG00000118100,
Gm50324, Syt7, Ms4a4d, Vps13a, ENSMUSG00000046388, Gm50276, Gm52981, C330002G04Rik, Tjp2, Pip5k1b, ENSMUSG00000117979, Pgm5, Kank1, Dmrt1, Gldc, Stambpl1, Ch25h, Gm26902, Mir1950, Gm47735, Tnks2, Cyp26a1, Aldh18a1, ENSMUSG00000117958, Pax2,
1700039E22Rik, Sfxn3, Oga, Nfkb2, Cuedc2, Actr1a, Borcs7, Sh3pxd2a, ENSMUSG00000092966, ENSMUSG00000118369, Adra2a, ENSMUSG00000117871, ENSMUSG00000087956, Shtn1, ENSMUSG00000110210, 2700089I24Rik, Zfp950, Acbd7, Frmd4a, Sephs1, Phyh, Gm38386, Gm37766, Pfkfb3, Plxdc2,
Gm13343, ENSMUSG00000098575, Acbd5, Rnf224, Cysrt1, Rnf208, Sapcd2, Nacc2, ENSMUSG00000085545, Adamts13, Ak8, Spaca9, ENSMUSG00000099041, Mir7674, Stxbp1, ENSMUSG00000085397, Rab14, Stom, Ptgs1, Gm44443, Nek6, Gm13471, Kcnj3, Ttc21b, Dcaf17,
Dync1i2, Atp5mc3, Lnpk, ENSMUSG00000087205, Hoxd1, Osbpl6, Dnajc10, Serping1, Rtn4rl2, ENSMUSG00000085135, ENSMUSG00000118479, Kbtbd4, Ndufs3, Arhgap1, Gm9821, Large2, Pex16, Syt13, Alkbh3, Api5, Commd9, Apip, Pdhx, Gm10799, Platr14,
Gm13885, Tcp11l1, Lgr4, Emc4, Gm22676, ENSMUSG00000085448, Grem1, ENSMUSG00000085222, ENSMUSG00000086462, Dll4, Haus2, Lrrc57, Stard9, Cdan1, Ell3, Golm2, Slc30a4, Usp8, Slc20a1, Gm56350, Snrpb, Nop56, Hspa12b, Ism1, ENSMUSG00000085071,
Gm11673, Pax1dt, Zfp120, Angpt4, Scrt2, Trib3, Defb25, ENSMUSG00000083732, Ergic3, Rbm39, Aar2, Gm14169, Src, Tgm2, Gm14201, Oser1, ENSMUSG00000099632, R3hdml, Serinc3, 0610039K10Rik, Kcns1, Rbpjl, Sys1, Gm14302, Gm20458,
ENSMUSG00000083661, 4930529I22Rik, ENSMUSG00000086970, Gm14641, Bmp7, Gm20490, Zbp1, Zfp971, Lsm14b, Tcfl5, Gm14342, Arfgap1, ENSMUSG00000094830, Il7, Gm16685, Gm42944, Gm30341, Armc1, ENSMUSG00000103293, Prkci, Sox2ot, Sox2, ENSMUSG00000083388, Bltp1, Cetn4,
Bbs12, Gm43439, Plk4, Mgst2, Nhlrc3, Proser1, ENSMUSG00000106553, Ptx3, Gm16000, Gm10710, Mettl25b, Isg20l2, 1700113A16Rik, ENSMUSG00000096792, Hcn3, Efna3, Efna4, ENSMUSG00000097004, Il6ra, Gm42809, Lce1m, S100a11, Tmod4, Prpf3, Gm26594,
H2ac18, Gm20634, ENSMUSG00000105610, Pex11b, Gm42957, Cd160, Bcl9, Prkab2, Zfp697, Gm12485, Gm43463, Gm43465, Mab21l3, A230001M10Rik, Ngf, Tspan2, Tspan2os, Bcas2, Syt6, Mov10, ENSMUSG00000074344, Dennd2d, ENSMUSG00000050179, Slc6a17, Strip1,
ENSMUSG00000078604, Vav3, Rnpc3, Tlcd4, Gm43607, Abca4, Ugt8a, Gm43010, Pitx2, Lef1, Gm22322, 2410004B18Rik, Ptgfr, Gm43618, Miga1, ENSMUSG00000105023, Gm26456, ENSMUSG00000083023, Ndufaf6, Gm11827, Pip4p2, Nbn, Mmp16, Gm24607, Pou3f2,
Pm20d2, Lingo2, Tln1, Creb3, Npr2, ENSMUSG00000092675, Or13j1, Ccin, ENSMUSG00000102880, Trmt10b, Dcaf10, Shb, ENSMUSG00000088069, Tgfbr1, Ptgr1, Rnf183, Alad, Aldoart1, Dmac1, Nfib, Snapc3, Gm25899, Rps6, Slc24a2, Gm12645,
Klhl9, Gm26566, Gm12607, L1td1, Sgip1, Dab1, Gm37253, Lrrc42, Ift25, Zfyve9, Kti12, Eps15, Plk3, Dmap1, 2610528J11Rik, Tmem125, Gm12898, Kcnq4, Rims3, Rragc, Gm12905, ENSMUSG00000084757, Zmym6, Dlgap3, Rnf19b,
1700086P04Rik, Rcc1, Cd164l2, Map3k6, Gpatch3, Arid1a, Lin28a, Gm13061, 1700021N21Rik, Paqr7, Rsrp1, Srrm1, Srsf10, Hmgcl, Lypla2, Id3, Kdm1a, Cela3b, Ece1, Pax7, Igsf21, Padi4, Atp13a2, Prdm2, Pdpn,
Tnfrsf8, Draxin, Exosc10, Srm, Tardbp, Slc25a33, Gm13070, Tnfrsf9, Camta1, Phf13, Hes5, Gm20421, Plch2, Gm10564, Pex10, Mmp23, C1qtnf12, 9430015G10Rik, Rnf223, Pex1, Rbm48, Sri, Adam22, Elapor2, Gm15734,
Cd36, Rsbn1l, Ptpn12, Gsap, A930003O13Rik, Lhfpl3, Abcf2, 1700022A21Rik, Gm43610, 9530036O11Rik, Ube3c, Gm43386, Hadha, Hadhb, Cenpa, Khk, Krtcap3, Rbks, Babam2, Gm43851, Slbp, ENSMUSG00000106834, Mxd4os1, Gm43458, Gm22847,
Psapl1, Gm42507, Evc, Otop1, Wdr1, Tapt1, Gm42984, Ncapg, 1600023N17Rik, Dhx15, 9230114K14Rik, Sod3, Ccdc149, Gm43686, Sepsecs, Pi4k2b, Tbc1d19, Gm42565, Tlr1, Klhl5, Smim14, ENSMUSG00000107195, Uchl1, Uchl1os, Shisa3,
ENSMUSG00000106947, Nipal1, Slain2, Fryl, Chic2, Gm18593, Gsx2, Gm9958, Ankrd17, Cxcl1, ENSMUSG00000107337, Gm8041, Prkg2, 4930522N08Rik, Gm16226, Pkd2, Gm26519, Cplx1, Crlf2, A430073D23Rik, Gm42595, Ficd, Ssh1, Fam222a, Ywhaq-ps2,
Acads, Gm13832, Vsig10, ENSMUSG00000072688, Ksr2, Gm26411, ENSMUSG00000086847, Tctn1, Diablo, Gm37939, Tmed2, Fzd10os, Fzd10, ENSMUSG00000105271, Stx2, Kctd7, Cldn4, Cldn3, Vps37d, Upk3bl, ENSMUSG00000106237, Zscan21, Lamtor4, ENSMUSG00000086873, Get4,
Adap1, Chlsn, Gm43195, Foxk1, Flt1, Gm15408, Gm20488, Fry, Brca2, N4bp2l1, Ppp1r9a, 1700019G24Rik, Gpr85, Cav2, St7, Gm42852, Cadps2, Ccdc136, ENSMUSG00000104796, ENSMUSG00000086542, Cep41, Mkln1os, Plxna4, Akr1b10, Bpgm,
Trim24, Zc3hav1, Ubn2, Gm26008, Gm26638, Zyx, Epha1, Tcaf1, Or2a56, Tpk1, Zfp956, Zfp777, ENSMUSG00000092928, Gm44764, Igf2bp3, Hoxa4, Hoxa11, ENSMUSG00000086427, ENSMUSG00000098717, Hibadh, Tril, Gm16499, Znrf2, Lsm5, Igkv14-134-1,
Igkv14-126, Igkv11-125, Capg, Tacr1, Pole4, Hk2, Wbp1, Ino80b, Sfxn5, Nat8f4, 4930553P18Rik, Add2, Nfu1, Cnbp, ENSMUSG00000107798, Hmces, Gm26636, Ruvbl1, Adamts9, ENSMUSG00000084547, Gm44108, Thumpd3, Gm43868, Atp2b2, Slc6a1,
Gm44331, Syn2, ENSMUSG00000097486, Timp4, Rpl32, Snora7a, Gm43863, Csgalnact2, Ret, Atp6v1e1, Tuba8, Iqsec3, Phc1, Mfap5, P3h3, Dyrk4, Gm43636, 4921513H07Rik, Smim10l1, Wbp11, Plekha5, Recql, Golt1b, Kras, Gm15706,
Bhlhe41, Stk38l, Rep15, Ccdc91, ENSMUSG00000072660, Gm44920, Ttyh1, Cox6b2, Epn1, Zfp551, Zfp110, Ube2m, Mzf1, Arhgap35, Rsph6a, Dmwd, Mark4, Gm23099, Zfp61, Gm53033, Mir7046, Pou2f2, Egln2, Mir7049, Psmd8,
Kcnk6, Yif1b, Spint2, E130208F15Rik, Krtdap, ENSMUSG00000108737, Kctd15, Gm12781, ENSMUSG00000089273, Gm44806, Lim2, Josd2, Fcgrt, Pih1d1, Aldh16a1, Gm45619, Sack1e, Gm45486, Tph1, Gabrg3, Gm9962, Gabra5, Gabrb3, Apba2, Gm44795,
Gm7656, Gm44645, Gm7580, Mesp2, ENSMUSG00000082954, Ttll13, Prc1, Unc45a, Furin, 2900076A07Rik, Homer2, Tlnrd1, Fah, Me3, ENSMUSG00000092071, Gm44860, Tmem126a, Gm44907, Tenm4, Ndufc2, Gm18943, Map6, Gm37716, Clpb, Lamtor1,
Tomt, Gm45885, Syt9, Gm23100, Zfp143, ENSMUSG00000073867, Tead1, Far1, Gm45615, Nucb2, Rps15a, Gpr139, Thumpd1, Crym, Gm30717, ENSMUSG00000108382, Gm21984, Fbrs, Setd1a, ENSMUSG00000108614, Sec23ip, Gm44672, Plpp4, Gm45719, Fam53b,
Ptpre, Stk32c, Gm45328, Cdhr5, Cend1, Cd151, Krtap5-26, Syt8, Mrpl23, Nctc1, Gm7290, Ascl2, Kcnq1, Cars1, ENSMUSG00000086828, Camsap3, Prr36, Zfp958, Shcbp1, Gm45075, ENSMUSG00000092656, Sox1, Mir7065, Kbtbd11, Smim19,
Adam9, Tm2d2, Letm2, ENSMUSG00000043794, 2310008N11Rik, Wrn, Purg, Gm26978, Dctn6, Ufsp2, Cfap96, Rwdd4a, Aga, Spcs3, Aadat, Gm10033, Lpar2, Nr2c2ap, Homer3, ENSMUSG00000087408, Uba52, Kxd1, Gdf15, Rab3a, Babam1,
Ushbp1, Ankle1, ENSMUSG00000083718, Klf2, Gm45704, Tom1, Gm45822, Il15, Ddx39a, Adgre5, Asf1b, Gm10644, Rfx1, C330011M18Rik, Hook2, ENSMUSG00000084895, Neto2, Mir8109, Rpgrip1l, Fto, ENSMUSG00000110274, Lpcat2, ENSMUSG00000093005, Nudt21, Ogfod1,
Gm45873, Mir138-2, Pllp, Dok4, Gm39234, Cmtm3, Cmtm4, Kctd19, Lrrc36, Zdhhc1, Enkd1, 4933405L10Rik, Tsnaxip1, Ranbp10, Ddx28, Vps4a, Gm16208, Terf2, Mir7075, Ddx19b, Glg1, Znrf1, Cfdp1, Kars1, Terf2ip,
Cmc2, Cenpn, Sult5a1, Dpep1, Def8, Coa6, Irf2bp2, Yap1, Gm45494, Pgr, Cntn5, ENSMUSG00000109590, Cwc15, Kdm4d, ENSMUSG00000111198, ENSMUSG00000111085, Gpr83, Gm5119, Gm50491, Raver1, ENSMUSG00000086016, ENSMUSG00000111497, Pde4a, Qtrt1, Gm16853,
ENSMUSG00000111812, Rab3d, Elavl3, Gm16845, ENSMUSG00000111446, Elof1, Matcap2, Gm48796, Snx19, ENSMUSG00000111109, St14, Barx2, Stt3a, Gm26787, Msantd2, Siae, Spa17, Zfp202, Gm16096, Sorl1, Tlcd5, ENSMUSG00000110808, Rnf26, Gm26737, Gm49380,
C2cd2l, Gm48853, Gm47230, Ddx6, Gm24646, Sidt2, A830035O19Rik, Bud13, Gm5617, Rbm7, Zbtb16, Htr3a, Cldn25, Gm32742, Rab39a, Cib2, Acsbg1, Chrnb4, Etfa, Gm47178, Lingo1, ENSMUSG00000074284, Neo1, Arih1, Gm34424,
Gm19208, Rplp1, Anp32a, Smad3, Zfp609, Snx1, Aph1c, Gm17098, Gm28731, Rfx7, Prtg, Onecut1, Mapk6, 4933433G15Rik, Eef1a1, Tbx18, Gm37374, Morf4l1, ENSMUSG00000100341, Pls1, Gm38375, Slc25a36, Dbr1, ENSMUSG00000086296, Rpl29,
Acy1, Hyal2, Gm20661, Ip6k1, 4930535L15Rik, Mst1, P4htm, Prkar2a, Smarcc1, Gm10030, Cnot10, ENSMUSG00000084608, Exog, 4930516B21Rik, Myrip, ENSMUSG00000111533, Gm47064, Ss18l2, 9530059O14Rik, Tcaim, Fyco1, Usp27x, Gm14379, Otud5, Porcn,
Xk, Timp1, Gm14523, Lonrf3, Septin6, Nkap, Gm37564, Zdhhc9, ENSMUSG00000086173, Haus7, Bgn, Pnck, Bcap31, Abcd1, Renbp, Fam3a, ENSMUSG00000083981, Dmd, Gk, Itgb1bp2, ENSMUSG00000098825, ENSMUSG00000099287, Gm14939, Pabpc5, Trmt2b,
Gm15154, Gprasp1, Gprasp2, Tceal7, Iqsec2, Kdm5c, Shroom2, Pdha1, Adgrg2, Gpm6b, Tceanc, Gm1720, Gm15261, Gm37144, Lypla1, Gm37988, Tcea1, Gm17100, ENSMUSG00000102706, ENSMUSG00000097797, Adhfe1, Sgk3, Gm37133, Slco5a1, ENSMUSG00000102766,
Smap1, ENSMUSG00000102495, Rab23, Gm8022, Cnnm4, Gm33533, Inpp4a, Mgat4a, Tsga10, Gm26805, Rev1, ENSMUSG00000103531, Gm37821, ENSMUSG00000102676, Gpr45, Tex30, Col3a1, ENSMUSG00000105211, Wdr75, Cavin2, Ormdl1, Pms1, Gm28778, Ccdc150, Sf3b1,
BC055402, Spats2l, Sgo2a, Aox2, Orc2, Gm15834, Casp8, Wdr12, Cd28, Gm37205, Zdbf2, ENSMUSG00000087561, ENSMUSG00000092705, Pikfyve, Pth2r, Map2, Kansl1l, Erbb4, Gm28580, Marchf4, Gm29253, Dnajb2, Resp18, Gm15179, Epha4,
Gm28386, Pax3, ENSMUSG00000100562, Kcne4, ENSMUSG00000104497, Fam124b, Cul3, Gm38062, Mff, ENSMUSG00000113973, Itm2c, Pde6d, Cops7b, Ecel1, Atg16l1, ENSMUSG00000103996, 1700067G17Rik, ENSMUSG00000103978, Ube2f, Twist2, Gm29100, Gm37600, Or6b3, Gpc1, ENSMUSG00000100781,
Rnpepl1, 5033417F24Rik, Fam174a, Relch, Pign, Gli2, ENSMUSG00000099957, ENSMUSG00000100257, Yod1, Mapkapk2, Srgap2, Klhdc8a, Etnk2, Tmem183a, Cyb5r1, ENSMUSG00000097988, Gm37759, Inava, Lhx9, Ptgs2, Ptgs2os, Niban1, Apobec4, Lamc2, Stx6,
Gm37052, Gm22357, Snord78, Gm22489, Gm23212, Mpzl1, Tada1, Pogk, Aldh9a1, Hsd17b7, 3110045C21Rik, Uhmk1, 4930500M09Rik, Gm7299, Mpz, Sdhc, Casq1, Rgs7, Adss2, Hnrnpu, Parp1, Lbr, Eprs1, ENSMUSG00000097261, Gm38093,
Tgfb2, Gm29491, Gm55759, Kctd3, Nenf, Rcor3, Hhat, Gm38360, A730013G03Rik, Hsd11b1, Cd34, ENSMUSG00000096553, Mtrf1l, B430219N15Rik, Gm30906, Gm48728, Adgb, ENSMUSG00000089023, B230208H11Rik, Gm40604, Slc35d3, Hbs1l, ENSMUSG00000097053, ENSMUSG00000097352, Tbpl1,
Echdc1, ENSMUSG00000110830, Rspo3, Gm48159, Trmt11, Gm26564, Lama4, Gm48839, Gm47598, ENSMUSG00000038491, Ak9, Smpd2, Ppil6, Ccdc162, Cep57l1, Armc2, 1700016J18Rik, Afg1l, ENSMUSG00000111293, ENSMUSG00000091358, Gm18669, Prep, Gm47622, ENSMUSG00000112376, Gm16998,
Serinc1, Smpdl3a, Gm53043, Gm17148, Spock2, Prf1, Gm48086, Fam241b, Kifbp, ENSMUSG00000105203, Ddx21, Gm47257, Ddx50, Rufy2, Atoh7, Ctnna3, Reep3, Gm47531, Cabcoco1, Cdk1, ENSMUSG00000037747, Ipmk, Cabin1, Mif, Pcnt,
Adarb1, Ube2g2, Krtap12-21, Krtap12-20, Krtap10-23, Cfap410, Pfkl, Gm47976, ENSMUSG00000112641, Gm30400, Slc1a6, Misp, Pwwp3a, Apc2, Tcf3, Onecut3, Sf3a2, Plekhj1, Diras1, Gm16099, Map2k2, Matk, Tbxa2r, Dohh, Sirt6,
Gm10778, Slc41a2, Gm40723, ENSMUSG00000111699, Ckap4, ENSMUSG00000089451, Ric8b, Tmem263, Hsp90b1, ENSMUSG00000092686, Ascl1, Nup37, Parpbp, Chpt1, ENSMUSG00000090159, Nudt4, Gm47719, Gm47718, ENSMUSG00000112647, Dusp6, LOC118567817, Cep290, Tmtc3, Lrriq1, Ppp1r12a,
Pawr, ENSMUSG00000084501, Frs2, Cpsf6, Gm38141, Gm38289, Gm48591, Gm50454, Gm35865, Gm47801, Lrig3, Mettl1, Eef1akmt3, Kif5a, Mars1, ENSMUSG00000098057, Coxfa4l2, Gm16229, Snord59a, Gm52965, Stat2, ENSMUSG00000088393, Smarcc2, Tmem198b, Itga7,
ENSMUSG00000107399, ENSMUSG00000088519, Pla2g3, Inpp5j, Mtfp1, Gm11961, Thoc5, Mrps24, Ppia, Grb10, Sec61g, Plek, Cnrip1, Etaa1, ENSMUSG00000086468, ENSMUSG00000103828, Meis1, Gm12034, Tmem17, Zrsr1, Rel, Gm12092, Acyp2, ENSMUSG00000083990, Psme4,
Nprl3, Npm1, Kcnmb1, Rars1, Ccnjl, Thg1l, Garin3, Cdk2ap1rt, Gm16170, Zfp62, Rasgef1c, Rnf130, Grm6, ENSMUSG00000072982, Clk4, Msantd5l, Sec24a, Ube2b, Gm12204, Tcf7, Uqcrq, ENSMUSG00000060068, ENSMUSG00000086039, Lyrm7, Gria1,
2010001A14Rik, Gm12246, Zfp672, Gm12258, ENSMUSG00000093572, Flcn, ENSMUSG00000087249, Cops3, Mir6921, Llgl1, Rnf112, Epn2, Ulk2, Elac2, Map2k4, Adprm, Sco1, Ntn1, Wrap53, Tnfsf13, Kctd11, 2810408A11Rik, Neurl4, Bcl6b, Camta2,
Rabep1, ENSMUSG00000093858, Derl2, Mis12, 9230020A06Rik, Xaf1, Zzef1, Cyb5d2, ENSMUSG00000105756, Atp2a3, Haspin, Trpv3, Aspa, Mettl16, Rtn4rl1, ENSMUSG00000109715, Liat1, Tlcd3a, Glod4, Mrm3, Trp53i13, Dhrs13, Dhrs13os, Aldoc, Tmem97,
Wsb1, Mir193a, Crlf3, Cct6b, Zfp830, Ap2b1, Mmp28, Ccl9, Mrm1, ENSMUSG00000088230, Ypel2, Ppm1e, ENSMUSG00000098943, ENSMUSG00000105025, Dynll2, Akap1, Coil, Gm22534, Nog, Cox11, Stxbp4, Rsad1, Gm11542, Ppp1r9b, ENSMUSG00000084856,
Gngt2, Snf8, Ube2z, Cbx1, Pnpo, Gm11629, ENSMUSG00000089223, Mien1, Zpbp2, Csf3, Nr1d1, Smarce1, A830036E02Rik, Krtap3-2, Gm11939, ENSMUSG00000082344, Gm52963, Krtap31-3, Krt19, Eif1, Odad4, Cnp, Tubg2, Brca1, Tmem101
